# decreased susceptibility to Riboviria infection

Organism: Mus musculus
Source: Mouse Genome Informatics, Mammalian Phenotype annotations of single-gene genotypes

decrease in the likelihood that an organism will develop ill effects from infection with an RNA virus or viroid or from components of or toxins produced by a an RNA virus or viroid

Genes whose perturbation gives this phenotype (20):
- Cd274 (CD274 antigen): Cd274<tm1Lpc>/Cd274<tm1Lpc> PMID:18490751
- Otud6a (OTU domain containing 6A): Otud6a<em1Smoc>/Otud6a<em1Smoc> PMID:37632103
- Otud3 (OTU domain containing 3): Otud3<em1Nju>/Otud3<em1Nju> PMID:32679077
- Otud1 (OTU domain containing 1): Otud1<em2Gpt>/Otud1<em2Gpt> PMID:32075857
- Usp21 (ubiquitin specific peptidase 21): Usp21<tm1.1Jhy>/Usp21<tm1.1Jhy> PMID:24493797
- Cxcr3 (C-X-C motif chemokine receptor 3): Cxcr3<tm1Wwh>/Cxcr3<tm1Wwh> PMID:15152045
- Lsm3 (LSM3 homolog, U6 small nuclear RNA and mRNA degradation associated): Lsm3<em1Caox>/Lsm3<em1Caox> PMID:29706547
- Ddx46 (DEAD box helicase 46): Ddx46<em1Caox>/Ddx46<+> PMID:28846086
- Rnf144b (ring finger protein 144B): Rnf144b<em1Cya>/Rnf144b<em1Cya> PMID:39285245
- Ube2s (ubiquitin-conjugating enzyme E2S): Ube2s<tm1.1Smoc>/Ube2s<tm1.1Smoc> PMID:32814047
- Ythdf3 (YTH N6-methyladenosine RNA binding protein 3): Ythdf3<em1Caox>/Ythdf3<em1Caox> PMID:30591559
- Rnaseh2a (ribonuclease H2, large subunit): Rnaseh2a<tm1Crh>/Rnaseh2a<tm1Crh> PMID:26880576
- Setd3 (SET domain containing 3): Setd3<tm1.1(NCOM)Mfgc>/Setd3<tm1.1(NCOM)Mfgc> PMID:31527793
- Tlr3 (toll-like receptor 3): Tlr3<tm1Flv>/Tlr3<tm1Flv> PMID:18490751
- Dhx58 (DExH-box helicase 58): Dhx58<tm1Gnb>/Dhx58<tm1Gnb> PMID:17475874
- Cpsf6 (cleavage and polyadenylation specific factor 6): Cpsf6<em1Bcgen>/Cpsf6<+> PMID:38416782
- Trafd1 (TRAF type zinc finger domain containing 1): Trafd1<tm1Ayos>/Trafd1<tm1Ayos> PMID:18849341
- Ccr1 (C-C motif chemokine receptor 1): Ccr1<tm1Cge>/Ccr1<tm1Cge> PMID:15593301
- Dicer1 (dicer 1, ribonuclease type III): Dicer1<Gt(RRF266)Byg>/Dicer1<Gt(RRF266)Byg> PMID:17613256
- Dgkz (diacylglycerol kinase zeta): Dgkz<tm1Gak>/Dgkz<tm1Gak> PMID:12883552

Further genes annotated to more specific terms (42):
Ace2, C3, C4b, Ccl3, Ceacam1, Cfb, Dmd, Dpp4, Fgl2, Havcr2, Ifnar1, Igdcc4, Il1b, Kctd9, Ldlrad3, Marchf5, Mbp, Mmp9, Mxra8, Ncf1, Ncr1, Nfkb1, Oasl1, Olah, Padi4,
Peli3, Pias1, Pla2g2d, Plp1, Rnf122, Socs1, Ticam1, Tlr4, Tmem41b, Tmprss2, Trim13, Trim29, Trim40, Trim55, Uggt1, Usp18, Wfdc1

Identifier: MP:0020914
Synonyms: decreased susceptibility to RNA viroid infection; decreased susceptibility to RNA virus infection; resistance to Riboviria infection
Parent terms: is a decreased susceptibility to viral infection; is a abnormal susceptibility to Riboviria infection
Child terms with annotated genes: decreased susceptibility to Picornaviridae infection (12); decreased susceptibility to Togaviridae infection (4); decreased susceptibility to Flaviviridae infection (1); decreased susceptibility to Orthomyxoviridae infection (12); decreased susceptibility to Coronaviridae infection (14); decreased susceptibility to Riboviria infection induced morbidity/mortality (32)
